Disease: hypogonadotropic hypogonadism 19 with or without anosmia
Species: Xenopus tropicalis
Database: Alliance of Genome Resources disease annotations
Description: A hypogonadotropic hypogonadism that has material basis in heterozygous mutation in the DUSP6 gene on chromosome 12q22, sometimes in association with mutations in other genes.
Identifier: DOID:0090090
Synonyms: DUSP6-related condition; HH19
Parent terms: is a autosomal dominant disease; is a hypogonadotropic hypogonadism; is a Olfaction Disorders
Evidence codes: IEA electronic annotation

Associated genes (1):
- dusp6 (dual specificity phosphatase 6): implicated via orthology, IEA based on DUSP6 (Hsa)
